calcium-dependent cysteine-type endopeptidase activity (GO:0004198)
Danio rerio, FishEnrichr library GO Molecular Function 2018

Set type: genes annotated to a Gene Ontology molecular function

Genes (21):
si:ch211-202f3, capn15, capn1b, capn3a, zgc:162184, capn8, capn10, capn1a, capn12, zgc:85932, capn5b, zgc:136872, capn9, si:dkey-19b23, capn2l, capn1, capn5a, capn2a, capn3b, si:dkeyp-50d11, capn2b
